Organism: Gallus gallus
Source: Gene Ontology annotations
Aspect: biological process
Evidence codes: IEA electronic annotation

Genes annotated directly: involved in, IEA (56):
A0A8V1AAV0, A0A8V1A4Y7, A0A3Q2UIC2, A0A8V0YEY6, A0A8V0XSC3, A0A8V0X0A7, A0A8V0X712, LOC121109412, A0A8V0ZUX4, A0A8V0YEU7, A0A8V1AI46, A0A8V0Y8C3, A0A8V0ZP17, A0A8V0YAC2, LOC107052718, A0A8V0XRP6, A0A8V0X9I4, GIN1, A0A8V0XM72, A0A3Q2U0F1, A0A8V0XDV3, A0A8V0YHQ8, A0A8V0YLT9, A0A8V0Y547, A0A8V0YBS6,
THAP6, A0A8V0Y419, A0A8V0XT67, A0A8V0YIQ4, A0A8V0YDQ5, A0A8V0ZV91, A0A8V1A0P8, A0A8V0YNX5, A0A3Q3A7P9, LOC121107320, A0A8V0XW86, A0A8V0YLW0, A0A8V0YJC3, A0A8V0YET1, A0A8V0XUQ8, A0A8V0XUB8, A0A8V0XIR6, A0A8V0YGL4, A0A8V0XVL7, A0A3Q2UPW6, LOC112530482, A0A8V0YHQ2, A0A8V0YL38, A0A8V0X900, LOC770705,
A0A8V0XSX5, A0A8V0XZV9, A0A8V0XFW7, A0A8V0YC97, A0A8V0YA94, LOC107055329

GO term: DNA integration
The process in which a DNA segment is incorporated into another, usually larger, DNA molecule such as a chromosome.
Identifier: GO:0015074
Parent terms: is a DNA metabolic process
